GO term: malate synthase activity
Species: Escherichia coli K-12
Database: Gene Ontology annotations
Description: Catalysis of the reaction: acetyl-CoA + glyoxylate + H2O = (S)-malate + CoA + H+.
Identifier: GO:0004474
Parent terms: is a acyltransferase activity, acyl groups converted into alkyl on transfer
Aspect: molecular function
Evidence codes: IBA biological aspect of ancestor; IDA direct assay; IEA electronic annotation

Genes annotated directly (2):
- aceB (malate synthase A): enables, IDA PMID:18714089; IDA PMID:4874804; IEA; IBA
- glcB (malate synthase G): enables, IDA PMID:4591144; IDA PMID:7925370; IEA; IBA
